Organism: Homo sapiens
Source: Probes & Drugs

Targets (8):
- MAPK1 (mitogen-activated protein kinase 1): biochemical pActivity 4.4
- MDM2 (MDM2 proto-oncogene): biochemical pActivity 6.21
- KMT2A (lysine methyltransferase 2A): biochemical pActivity 5.5
- RORC (RAR related orphan receptor C): biochemical pActivity 4.72
- MAPT (microtubule associated protein tau): biochemical pActivity 4.82
- MEN1 (menin 1): biochemical pActivity 5.5
- ALDH1A1 (aldehyde dehydrogenase 1 family member A1): biochemical pActivity 4.6
- NPSR1 (neuropeptide S receptor 1): biochemical pActivity 4.8

Compound: NSC630602
